Organism: Macaca mulatta
Source: Gene Ontology annotations
Aspect: biological process
Evidence codes: IEA electronic annotation

Genes annotated directly: involved in, IEA (4):
- AMDHD1 (amidohydrolase domain containing 1)
- SHQ1
- SNRPF (small nuclear ribonucleoprotein polypeptide F)
- STRAP (serine/threonine kinase receptor associated protein)

Further genes annotated to more specific terms (165):
FASTKD2, U2AF2, NUFIP1, DICER1, ZNHIT3, SRSF9, GTPBP10, DDX42, MRTO4, RPS14, A0A1D5QMI1, PSIP1, TSSC4, MTG2, SRSF12, EIF3I, KHDC4, SF3A1, CLP1, GEMIN5, EIF2D, GEMIN7, XAB2, HSP90AA1, CELF1,
ISY1, PRPF39, A0A1D5R8E6, SNRPG, SRPK1, EIF3K, SNU13, RBFA, MDN1, NOPCHAP1, PRP4K, PIH1D1, HSP90AB1, ABT1, A0A1D5R9V0, SF3A3, CELF4, METTL17, TARBP2, SMN1, SART3, SNRPB, CELF6, YTHDC1, AGO1,
GCFC2, NOA1, USP4, DHX29, AGO3, SLU7, DDX20, PRKRA, ZRSR2, RPL5, EIF3M, EIF3D, CELF2, RRS1, A0A1D5Q7H3, GTPBP8, EIF3G, LUC7L2, METTL15, SF3B1, EIF3L, CD2BP2, BOP1, NOL3, MCAT,
MRM3, RBM5, MTERF4, LUC7L, EIF3B, LUC7L3, EIF2S2, PRMT5, PRKDC, LOC705696, SRPK2, SRPK3, HTATSF1, ZNHIT6, SNRPC, SRSF6, PWP2, RCC1L, SETX, GEMIN2, EIF3H, PRPF19, MALSU1, TSN, TFB1M,
A0A5F8A835, SNRPD1, AGO4, USP39, NSUN2, CRNKL1, EIF3J, EIF6, TSNAX, PTGES3, MTIF2, NOP53, NVL, SNRPE, A0A1D5Q1A7, RPS28, SFSWAP, SNRNP200, BRIX1, SF3A2, GEMIN6, XRCC5, PRPF8, YJU2, EIF3F,
SRSF10, A0A1D5QQN2, CELF3, EIF5, DDX28, SNRPD2, PRPF31, A0A1D5QRA2, RSRP1, MRM2, CELF5, LOC711104, DHX9, ERAL1, EIF3E, PIH1D2, SCAF11, LOC708538, GEMIN8, TUFM, EIF3A, RRP7A, NCBP1, PUF60, EIF2S3,
AGO2, DDX39B, SRSF1, RPF2, CLNS1A, RPSA, SNRPD3, PRPF3, RUVBL1, GEMIN4, DHX30, LOC719351, DENR, NAF1, PRMT7

GO term: protein-RNA complex assembly
The aggregation, arrangement and bonding together of proteins and RNA molecules to form a ribonucleoprotein complex.
Identifier: GO:0022618
Synonyms: ribonucleoprotein complex assembly; RNA-protein complex assembly; RNP complex assembly
Parent terms: is a protein-containing complex assembly; is a protein-RNA complex organization; part of ribonucleoprotein complex biogenesis
Child terms with annotated genes: ribosomal large subunit assembly (25); ribosomal small subunit assembly (16); spliceosomal complex assembly (49); generation of catalytic spliceosome for first transesterification step (2); generation of catalytic spliceosome for second transesterification step (1); spliceosomal snRNP assembly (30); spliceosome conformational change to release U4 (or U4atac) and U1 (or U11) (1); spliceosomal conformational changes to generate catalytic conformation (4); small nucleolar ribonucleoprotein complex assembly (11); formation of translation preinitiation complex (7); formation of cytoplasmic translation initiation complex (14); mRNA splice site recognition (27); small-subunit processome assembly (3); RISC complex assembly (11); assembly of large subunit precursor of preribosome (1); telomerase holoenzyme complex assembly (6)
